Organism: Mus musculus
Source: Gene Ontology annotations
Aspect: molecular function
Evidence codes: IEA electronic annotation; IGI genetic interaction; ISO sequence orthology; ISS sequence or structural similarity

Genes annotated directly (4):
- Il6ra (interleukin 6 receptor, alpha): contributes to, ISO
- Cntfr: contributes to, IEA; ISO | enables, IGI with Cntf (occurs in neuron; occurs in dorsal root ganglion) PMID:7585948; IGI with Cntf (occurs in neuron; occurs in brain) PMID:7585948; ISS; ISO; 1 more
- Lifr (LIF receptor alpha): contributes to, IEA; ISO
- Il6st (interleukin 6 signal transducer): enables, IEA; ISO

GO term: ciliary neurotrophic factor receptor activity
Combining with ciliary neurotrophic factor (CNTF) and transmitting the signal from one side of the membrane to the other to initiate a change in cell activity.
Identifier: GO:0004897
Synonyms: CNTF receptor activity
Parent terms: is a cytokine receptor activity
Child terms with annotated genes: leukemia inhibitory factor receptor activity (2)
